# CTCF_kidney_mm9_1 (part 1 of 2)

Organism: Mus musculus (genes given as human orthologs)
Source: Harmonizome dataset ENCODE Transcription Factor Binding Site Profiles
Set type: transcription factor binding site profile
Association: gene-transcription factor binding site profile associations by binding of transcription factor near transcription start site of gene in cell line
Measurement: transcription factor DNA-binding by ChIP-seq

Genes (4984):
AAAS, AACS, AADAT, AAMDC, AANAT, AARS2, AASDH, ABAT, ABCA1, ABCA2, ABCA3, ABCB11, ABCB4, ABCB8, ABCC10, ABCC4, ABCC5, ABCC6, ABCC8, ABCD1, ABCD3, ABCD4, ABCG1, ABHD13, ABHD14A,
ABHD14B, ABHD17B, ABHD18, ABHD5, ABHD8, ABL1, ABLIM3, ABR, ABRACL, ABRAXAS1, ABT1, ABTB1, ABTB2, ACAA1, ACAA2, ACACA, ACADVL, ACAP2, ACBD4, ACBD5, ACCS, ACCSL, ACE, ACHE, ACIN1,
ACKR3, ACLY, ACOT11, ACOT2, ACOT9, ACOX1, ACRBP, ACSL3, ACSM1, ACSS2, ACSS3, ACTB, ACTL10, ACTN1, ACTR1A, ACTR1B, ACVR1, ACVR2B, ACYP2, ADAM12, ADAM17, ADAM32, ADAM9, ADAMTS1, ADAMTS15,
ADAMTS16, ADAMTS17, ADAMTS7, ADAMTSL2, ADAMTSL5, ADAP1, ADAP2, ADAR, ADAT2, ADCK5, ADCY4, ADCY5, ADCY7, ADGRB1, ADGRB2, ADGRF3, ADH1A, ADHFE1, ADIPOR1, ADISSP, ADK, ADM, ADNP, ADNP2, ADORA2A,
ADORA2B, ADPGK, ADPRHL1, ADPRM, ADPRS, ADRA1A, ADRA1B, ADRA1D, ADRA2A, ADRA2B, ADRA2C, ADRM1, ADSL, ADSS1, ADSS2, AFAP1L2, AFG2B, AFMID, AFTPH, AGAP1, AGAP2, AGFG1, AGO1, AGO2, AGPAT2,
AGPAT3, AGRN, AGT, AGXT, AHCTF1, AHCY, AHCYL1, AHRR, AHSA1, AHSG, AIF1L, AIFM3, AIP, AIPL1, AIRE, AJAP1, AJM1, AJUBA, AK3, AKAP14, AKAP8L, AKIRIN1, AKR1B1, AKR7A2, AKT1,
ALAD, ALAS1, ALB, ALCAM, ALDH16A1, ALDH18A1, ALDH1A2, ALDH1L1, ALDH3A2, ALDH5A1, ALDH7A1, ALDH8A1, ALDOA, ALDOB, ALG10B, ALG2, ALG5, ALKBH2, ALKBH4, ALKBH7, ALMS1, ALOX12, ALOX12P2, ALOX15B, ALOXE3,
ALPK1, ALPL, ALS2, AMACR, AMDHD1, AMFR, AMH, AMIGO2, AMIGO3, AMMECR1L, AMN, AMN1, AMOTL2, AMZ2, ANAPC2, ANAPC7, ANG, ANGPT1, ANGPTL6, ANK2, ANK3, ANKH, ANKIB1, ANKLE1, ANKRD11,
ANKRD13B, ANKRD13D, ANKRD17, ANKRD23, ANKRD35, ANKRD37, ANKRD39, ANKRD40, ANKRD44, ANKRD46, ANKRD52, ANKRD53, ANKRD6, ANKRD60, ANKRD63, ANKS1A, ANKS1B, ANP32B, ANTXR1, ANXA5, ANXA7, AOC2, AOX1, AP1AR, AP1B1,
AP1G2, AP1M1, AP1M2, AP1S2, AP3M1, AP3S1, AP4E1, AP5B1, AP5S1, APBA1, APBA2, APBB2, APEH, APEX2, API5, APLF, APMAP, APOA1, APOA2, APOA5, APOB, APOBEC2, APOBEC3B, APOC1, APOE,
APOL2, APOLD1, APOO, APP, APPL2, AQP8, AQR, AREG, ARF4, ARF5, ARF6, ARFGAP1, ARHGAP17, ARHGAP19, ARHGAP26, ARHGAP29, ARHGAP30, ARHGAP39, ARHGAP42, ARHGAP9, ARHGDIA, ARHGEF1, ARHGEF12, ARHGEF16, ARHGEF17,
ARHGEF28, ARHGEF39, ARHGEF5, ARID1B, ARID2, ARID3A, ARK2N, ARL10, ARL15, ARL2, ARL3, ARL4A, ARL5B, ARL5C, ARL6IP5, ARL8B, ARMC5, ARMC7, ARMC9, ARMCX1, ARPC3, ARPC5, ARRB1, ARRB2, ARRDC1,
ARRDC2, ARRDC3, ARSB, ARTN, ARVCF, ASAP2, ASB16, ASB18, ASB4, ASB6, ASB7, ASCL2, ASCL4, ASCL5, ASF1A, ASF1B, ASGR1, ASIC1, ASIC5, ASL, ASNS, ASNSD1, ASPH, ASPNAT, ASS1,
ASXL2, ATAD1, ATAD2B, ATAD3A, ATCAY, ATF1, ATF3, ATF5, ATF7IP, ATG101, ATG12, ATG16L1, ATG16L2, ATG4D, ATG9B, ATL1, ATL2, ATMIN, ATOH8, ATOSA, ATOSB, ATOX1, ATP11A, ATP11B, ATP11C,
ATP1A1, ATP2A2, ATP2A3, ATP2B1, ATP2B2, ATP2C2, ATP5F1B, ATP5F1C, ATP5F1D, ATP5MC2, ATP5ME, ATP5MJ, ATP5PB, ATP6V0A1, ATP6V0D1, ATP6V0E1, ATP6V0E2, ATP6V1A, ATP6V1D, ATP6V1E1, ATP6V1G2, ATP7A, ATP8B1, ATP8B2, ATP8B3,
ATP9A, ATPAF1, ATPSCKMT, ATRAID, ATRNL1, ATXN1, ATXN1L, ATXN2, ATXN2L, ATXN3, ATXN7L1, ATXN7L2, AUH, AUP1, AURKAIP1, AVL9, AVPR1A, AVPR1B, AXIN1, AZI2, AZIN1, B3GALNT1, B3GALT6, B3GAT2, B3GLCT,
B3GNT1, B3GNT2, B3GNT3, B3GNT7, B3GNT8, B3GNT9, B4GALNT1, B4GALT6, B4GALT7, B9D1, B9D2, BACC1, BACE1, BACE2, BAG1, BAG3, BAHD1, BAIAP2L1, BAK1, BAMBI, BANF1, BARX2, BASP1, BATF3, BAX,
BAZ1B, BAZ2A, BBC3, BBOF1, BBS1, BBS10, BBS2, BCAP31, BCAR3, BCAS2, BCL11A, BCL11B, BCL2, BCL2L1, BCL2L11, BCL2L13, BCL6B, BCL7A, BCL7C, BCL9L, BCLAF3, BCR, BCS1L, BDH2, BDNF,
BECN1, BEND3, BEST1, BEST2, BHLHE40, BHMT2, BICDL1, BICDL2, BID, BIVM, BLOC1S1, BLOC1S3, BLOC1S4, BLTP2, BLVRB, BMP1, BMP4, BMP7, BMPR2, BMS1, BNIP2, BOD1L1, BOK, BOLA1, BOLA2,
BOLA3, BOLL, BORCS5, BPI, BPTF, BRAF, BRCC3, BRD7, BRI3BP, BRK1, BRPF1, BRPF3, BRSK2, BRWD3, BSCL2, BSG, BSND, BSPRY, BSX, BTBD10, BTBD16, BTBD17, BTBD18, BTBD6, BTC,
BTF3, BTG1, BTG2, BTNL10P, BTNL9, BUD13, BYSL, C10orf90, C11orf24, C11orf52, C11orf58, C11orf68, C11orf86, C12orf42, C12orf43, C12orf56, C12orf57, C12orf60, C14orf119, C15orf40, C16orf46, C16orf90, C17orf107, C17orf78, C19orf12,
C1GALT1, C1orf115, C1orf35, C1orf50, C1orf52, C1orf56, C1QA, C1QBP, C1QC, C1QL3, C1QL4, C1R, C1RL, C1S, C2, C22orf23, C2CD3, C2CD4B, C2CD4C, C2CD4D, C2CD5, C2orf42, C3orf62, C3orf80, C4orf36,
C4orf51, C5orf63, C6orf118, C6orf89, C7orf25, C8orf34, C8orf82, C9orf152, C9orf40, C9orf78, C9orf85, CA13, CA14, CA2, CAB39, CAB39L, CABIN1, CABP1, CABP2, CABYR, CACHD1, CACNA1S, CACNB3, CACNG2, CACNG5,
CACTIN, CACYBP, CADM1, CADPS2, CALB1, CALB2, CALCA, CALCB, CALCOCO2, CALHM5, CALM2, CALR, CALY, CAMK1D, CAMK2D, CAMK2G, CAMKK2, CAMTA1, CAMTA2, CAND2, CAPN1, CAPN10, CAPN2, CAPN5, CAPN7,
CAPN8, CAPRIN2, CAPZA1, CARD9, CARHSP1, CARM1, CARMIL1, CARS1, CARS2, CASK, CASKIN2, CASP2, CASP8, CASTOR1, CATSPER2, CATSPER4, CATSPERG, CATSPERZ, CAV1, CAVIN2, CBFA2T3, CBL, CBLC, CBR3, CBX1,
CBX2, CBX4, CBX7, CBY1, CCBE1, CCDC102A, CCDC106, CCDC110, CCDC117, CCDC121, CCDC122, CCDC124, CCDC126, CCDC137, CCDC138, CCDC142, CCDC148, CCDC15, CCDC150, CCDC17, CCDC177, CCDC18, CCDC186, CCDC191, CCDC28A,
CCDC38, CCDC42, CCDC59, CCDC6, CCDC71L, CCDC73, CCDC77, CCDC83, CCDC85A, CCDC88A, CCDC88B, CCDC88C, CCDC90B, CCDC97, CCIN, CCKAR, CCL1, CCN1, CCNA2, CCNB1, CCNC, CCNE2, CCNG2, CCNL1, CCNO,
CCNT1, CCNY, CCP110, CCR10, CCR4, CCSAP, CCT5, CCT7, CD151, CD164, CD200, CD276, CD2AP, CD300LG, CD302, CD47, CD55, CD6, CD7, CD72, CD81, CD9, CD96, CDADC1, CDC123,
CDC14A, CDC16, CDC25A, CDC26, CDC34, CDC40, CDC42BPB, CDC42BPG, CDC42EP2, CDC42EP4, CDC50B, CDC6, CDC73, CDH1, CDH10, CDH2, CDH22, CDH23, CDH24, CDH4, CDH6, CDIP1, CDIPT, CDK12, CDK13,
CDK14, CDK17, CDK18, CDK20, CDK2AP1, CDK2AP2, CDK5R1, CDK5RAP1, CDK5RAP3, CDK6, CDK9, CDKL3, CDKL4, CDKL5, CDKN2B, CDPF1, CDS2, CEACAM1, CEBPA, CEBPB, CEBPD, CELF1, CELF4, CELF5, CELSR1,
CEMIP, CEMIP2, CENATAC, CENPB, CENPC, CENPI, CENPN, CENPS, CENPV, CEP120, CEP152, CEP162, CEP164, CEP170B, CEP55, CEP70, CEP76, CEP78, CEP85, CERCAM, CERK, CERS2, CERS6, CES1, CFAP100,
CFAP184, CFAP210, CFAP276, CFAP299, CFAP43, CFAP52, CFAP68, CFAP74, CFAP96, CFAP97D1, CFI, CFL2, CFLAR, CFTR, CGNL1, CGREF1, CGRRF1, CHAD, CHADL, CHAF1B, CHCHD10, CHCT1, CHD1L, CHD9, CHEK2,
CHMP1A, CHMP5, CHMP6, CHMP7, CHORDC1, CHP1, CHPF, CHRM1, CHRM4, CHRM5, CHRNA7, CHRNB4, CHRNG, CHST11, CHST15, CHST2, CHST7, CHSY1, CHSY3, CIAO1, CIAO3, CIART, CIB2, CIBAR2, CIDEB,
CIMAP2, CIMIP4, CIMIP5, CIPC, CIROZ, CISD3, CITED2, CIZ1, CKAP2L, CKLF, CLASP2, CLBA1, CLCC1, CLCN2, CLCN3, CLCN4, CLDN1, CLDN20, CLEC18A, CLEC2D, CLEC4G, CLIC4, CLIC5, CLIP2, CLN5,
CLPB, CLPP, CLPTM1, CLSTN2, CLTC, CLU, CMC2, CMTM3, CMTM6, CMTM8, CMYA5, CNBD2, CNDP2, CNEP1R1, CNFN, CNIH1, CNKSR3, CNMD, CNN2, CNN3, CNNM1, CNNM2, CNNM3, CNNM4, CNOT6L,
CNPPD1, CNTFR, CNTLN, CNTNAP1, CNTNAP3, CNTNAP4, COA7, COASY, COBLL1, COG1, COG2, COG3, COG5, COIL, COL12A1, COL13A1, COL14A1, COL1A1, COL23A1, COL26A1, COL27A1, COL5A1, COL6A2, COL7A1, COL9A2,
COLEC12, COMMD1, COMMD2, COMT, COMTD1, COPG1, COPRS, COPS5, COPS7A, COQ10B, COQ2, CORIN, CORO1C, CORO2A, COTL1, COX11, COX14, COX15, COX17, COX18, COX19, COX4I1, COX5A, COX6A1, COXFA4L2,
COXFA4L3, CPE, CPEB1, CPEB3, CPEB4, CPED1, CPLANE2, CPLX2, CPN1, CPNE2, CPNE3, CPNE4, CPNE8, CPOX, CPQ, CPSF1, CPSF7, CPT1A, CPT2, CPTP, CPZ, CR1L, CR2, CRACDL, CRACR2B,
CRAMP1, CRB2, CRB3, CRBN, CREB3L1, CREBL2, CREBZF, CREG2, CRELD1, CRH, CRHR1, CRIPTO, CRISP2, CRISPLD2, CRK, CRLS1, CROCC, CRTAC1, CRTAP, CRTC3, CRY1, CRYBA2, CRYBB3, CRYBG1, CRYM,
CRYZ, CSDC2, CSF3, CSGALNACT1, CSHL1, CSK, CSMD3, CSNK1G1, CSNK2A2, CSNK2B, CSPG5, CSPP1, CST3, CST6, CSTF2, CTBP1, CTBP2, CTBS, CTC1, CTCF, CTDSP1, CTHRC1, CTPS2, CTSA, CTSH,
CTSO, CTXN1, CUEDC1, CUEDC2, CUL4A, CUL5, CUTC, CUX1, CWF19L2, CWH43, CXCL1, CXCL12, CXCL2, CXCL3, CXCR1, CXCR4, CXorf38, CXXC1, CYB561, CYB561A3, CYB561D1, CYB5R3, CYBA, CYBC1, CYBRD1,
CYC1, CYCS, CYP19A1, CYP1A1, CYP1B1, CYP21A2, CYP24A1, CYP27A1, CYP27B1, CYP2E1, CYP2W1, CYP46A1, CYP8B1, CYREN, CYRIB, CYS1, DAAM1, DAB1, DACT1, DACT3, DAGLA, DALRD3, DAND5, DAP3, DAPK1,
DAPK2, DAZAP2, DAZL, DBNL, DBT, DCAF10, DCAF12L1, DCAF15, DCAF17, DCAF4, DCAF6, DCBLD1, DCDC2, DCLK3, DCLRE1A, DCP1B, DCPS, DCTD, DCTN1, DCTN2, DCTPP1, DCXR, DDAH2, DDB1, DDB2,
DDHD1, DDIAS, DDIT4, DDO, DDR1, DDT, DDX18, DDX20, DDX23, DDX24, DDX39B, DDX41, DDX46, DDX47, DDX55, DEAF1, DECR2, DEDD2, DEF6, DEF8, DEFB119, DEFB128, DEFB129, DEGS2, DEK,
DENND10, DENND2B, DENND2D, DENND3, DENND4A, DENND4B, DENND4C, DENND6B, DENR, DEPDC1B, DEPDC7, DEPP1, DEPTOR, DERA, DESI2, DET1, DEXI, DGAT1, DGCR6, DGKZ, DHFR, DHRS1, DHRS13, DHRS4, DHRS7B,
DHRS9, DHTKD1, DHX15, DHX16, DHX33, DHX34, DHX37, DHX57, DHX58, DHX8, DHX9, DIAPH1, DIDO1, DIO3, DIO3OS, DIP2A, DIP2B, DIPK1A, DIPK2A, DIRAS2, DIS3L, DISC1, DISP2, DISP3, DKK1,
DKK2, DKK3, DKK4, DLEC1, DLEU2, DLG3, DLGAP4, DLK2, DLL3, DLL4, DLX2, DLX3, DMGDH, DMTN, DNA2, DNAAF4, DNAAF9, DNAH1, DNAH2, DNAH7, DNAI1, DNAJB14, DNAJB2, DNAJB5, DNAJB9,
DNAJC11, DNAJC12, DNAJC14, DNAJC18, DNAJC22, DNAJC5, DNASE1L1, DNASE1L2, DNASE1L3, DNER, DNLZ, DNM1, DNM1L, DNM3, DNMBP, DNMT3A, DNMT3L, DNPEP, DNTTIP2, DOCK5, DOCK8, DOK4, DOP1A, DOP1B, DOT1L,
DPEP3, DPF3, DPH1, DPH3, DPH7, DPP8, DPY19L1, DPY19L4, DPY30, DPYSL3, DPYSL5, DRAP1, DRC10, DRC12, DRC2, DRC3, DRC4, DRC8, DRD1, DRD4, DSCR8, DSE, DSEL, DST, DSTYK,
DTD1, DTL, DTNBP1, DTWD2, DTX3L, DTX4, DTYMK, DUOXA1, DUS3L, DUS4L, DUSP1, DUSP10, DUSP12, DUSP13B, DUSP14, DUSP16, DUSP23, DUSP28, DUSP3, DUSP5, DUSP6, DUSP7, DUSP8, DUT, DVL1,
DVL2, DVL3, DYNC1LI2, DYNLL1, DYNLL2, DYNLRB2, DYNLT5, DYRK3, E2F5, EAPP, ECD, ECE1, ECH1, ECHDC1, ECHDC2, ECT2L, EDAR, EDARADD, EDEM3, EDN1, EDRF1, EEF1AKMT2, EEF1E1, EEF2, EEF2K,
EEF2KMT, EEIG1, EEIG2, EFCAB14, EFCC1, EFNA1, EFNA4, EFNB1, EFNB2, EFR3A, EGFR, EGLN3, EGR1, EGR2, EGR3, EHBP1, EHBP1L1, EHD1, EHD2, EHD3, EHHADH, EID2B, EIF1AD, EIF1AX, EIF2AK1,
EIF2B4, EIF2B5, EIF2S1, EIF2S3, EIF3F, EIF3G, EIF4EBP2, EIF4G2, EIF5A, EIF5B, ELAC1, ELAPOR1, ELAVL4, ELF3, ELF4, ELFN1, ELL2, ELMO1, ELMOD3, ELN, ELOB, ELOVL1, ELOVL2, ELOVL4, ELOVL6,
ELOVL7, ELP6, EMC8, EMILIN2, EML4, EMP2, EMP3, ENC1, ENDOD1, ENDOV, ENOPH1, ENPP1, ENPP3, ENTPD2, ENTPD5, ENTPD6, ENTPD7, ENY2, EOGT, EOMES, EP300, EP400, EPB41L1, EPB41L4A, EPB41L4B,
EPDR1, EPHA1, EPHA4, EPHB1, EPHB3, EPHB6, EPN2, EPPIN, EPS15L1, EPS8, EPS8L2, ERAP1, ERBB3, ERC2, ERCC1, ERCC2, ERCC4, ERCC6L, ERCC8, ERFE, ERH, ERI1, ERICH2, ERICH6B, ERLIN1,
ERLIN2, ERMAP, ERMP1, ERP27, ERRFI1, ESAM, ESCO1, ESPN, ESR1, ESR2, ESRRG, ESS2, ESYT2, ETS2, ETV1, ETV2, ETV3, ETV5, EVA1A, EVA1C, EXD1, EXO5, EXOC6, EXOC8, EXOG,
EXOSC4, EXOSC6, EXOSC8, EXT2, EXTL3, EYA2, EZH1, F10, F3, F5, FA2H, FAAP100, FAAP20, FABP1, FABP12, FABP5, FADD, FADS1, FADS2, FADS3, FADS6, FAF1, FAF2, FAHD1, FAHD2A,
FAM107A, FAM107B, FAM124A, FAM131B, FAM133B, FAM149B1, FAM151B, FAM156A, FAM161A, FAM162A, FAM167B, FAM171A1, FAM171A2, FAM171B, FAM174C, FAM178B, FAM187B, FAM199X, FAM20A, FAM219A, FAM220A, FAM221A, FAM222A, FAM227A, FAM228B,
FAM229A, FAM234A, FAM241B, FAM32A, FAM3A, FAM3C, FAM43A, FAM50B, FAM53A, FAM53B, FAM78B, FAM89B, FAN1, FANCA, FANCC, FANCE, FANCI, FANCL, FAR1, FARP1, FASN, FASTKD5, FAT4, FBL, FBLN7,
FBP2, FBXL15, FBXL16, FBXL18, FBXL22, FBXL6, FBXL7, FBXL9P, FBXO11, FBXO16, FBXO17, FBXO2, FBXO22, FBXO3, FBXO30, FBXO32, FBXO33, FBXO34, FBXO42, FBXO43, FBXO44, FBXO46, FBXO47, FBXO6, FBXO7,
FCGRT, FCHO2, FCHSD2, FDPS, FDX2, FDXACB1, FEM1A, FEM1B, FEN1, FERMT3, FERRY3, FES, FGA, FGD2, FGD6, FGF13, FGF18, FGF19, FGF7, FGFBP3, FGFR2, FGFR3, FGFRL1, FGG, FGGY,
FHDC1, FHIP2A, FHIP2B, FHOD3, FIBIN, FIG4, FIGN, FIGNL1, FIMP1, FITM2, FJX1, FKBP10, FKBP2, FKBP4, FKBP5, FKBP7, FLACC1, FLII, FLNB, FLOT1, FLRT2, FLRT3, FLT3LG, FLVCR2, FMC1,
FMNL3, FMO4, FMOD, FNBP1, FNBP1L, FNDC10, FNDC3A, FNDC8, FNDC9, FNIP2, FNTA, FNTB, FOSB, FOSL2, FOXA1, FOXA2, FOXA3, FOXC1, FOXD2, FOXJ1, FOXL2, FOXN2, FOXO6, FOXQ1, FOXRED2,
FOXS1, FPGS, FRA10AC1, FRAT2, FREM2, FRG1, FRK, FRMD6, FRS2, FRS3, FRY, FSAF1, FSD1L, FSTL4, FUCA1, FUT7, FUT8, FUZ, FXN, FXR2, FXYD3, FYB2, FYTTD1, FZD2, FZD5,
FZD7, FZD8, G0S2, G3BP1, G6PC1, G6PD, GAA, GAB1, GABBR2, GABPB2, GAD1, GADD45A, GADD45B, GADD45G, GADD45GIP1, GALNS, GALNT1, GALNT10, GALNT14, GALNT16, GALNT4, GALNTL5, GALP, GALR2, GALT,
GAREM1, GAREM2, GART, GAS1, GAS2L1, GASK1B, GATA3, GATA6, GATAD1, GATAD2A, GATB, GBE1, GBGT1, GBP2, GBP3, GC, GCC1, GCG, GCH1, GCLC, GCLM, GCNT2, GCSAM, GDA, GDF15,
GDF2, GDF5, GDI1, GDI2, GDNF, GDPD1, GDPD2, GEMIN4, GEMIN8, GET1, GFER, GFI1B, GFM1, GFOD1, GFRA1, GFRA4, GGA1, GGCT, GGCX, GGT7, GHR, GIGYF1, GIMAP3P, GIMAP5, GIMAP8,
GIN1, GINS4, GIPC3, GIT1, GJA4, GJB2, GJC2, GJD3, GLB1, GLE1, GLI1, GLI2, GLIPR1L1, GLIPR2, GLIS2, GLO1, GLOD5, GLP2R, GLRX2, GLT8D1, GLTP, GLYCTK, GMEB2, GMFG, GMPR,
GNA12, GNA14, GNAI1, GNAI3, GNAL, GNAS, GNAT1, GNAZ, GNE, GNG10, GNG2, GNG3, GNG7, GNG8, GNL3, GNL3L, GNMT, GNPAT, GNPDA1, GNPTAB, GOLGA2, GOLGB1, GOLT1A, GON7, GORASP2,
GOSR1, GOSR2, GOT1L1, GOT2, GP9, GPAA1, GPANK1, GPC3, GPC4, GPCPD1, GPHN, GPR107, GPR108, GPR135, GPR146, GPR150, GPR153, GPR156, GPR157, GPR160, GPR176, GPR3, GPR37L1, GPR39, GPR84,
GPR88, GPRASP2, GPRC5B, GPS2, GPSM2, GPT2, GPX4, GPX8, GRAMD2B, GRB10, GRB14, GREB1L, GRHL1, GRHPR, GRIFIN, GRIK4, GRIN2A, GRIN2B, GRIN2C, GRIN3A, GRIN3B, GRINA, GRK2, GRK3, GRK4,
GRK5, GRM8, GRN, GRPEL2, GRPR, GSK3A, GSTM1, GSTM2, GSTO2, GSTP1, GSTT2, GTF2H2, GTF2I, GTF3C6, GTPBP10, GTPBP2, GTPBP4, GTSF1L, GUCA1B, GUCY1A2, GUCY1B2, GUCY2EP, GUF1, GULP1, GYPA,
GYS1, GZF1, H1-10, H1-6, H2AC11, H2AC13, H2AC20, H2AC21, H2AC25, H2AX, H2AZ1, H2AZ2, H2BC11, H2BC13, H2BC21, H2BC26, H3-3A, H3-3B, H3C6, H4C11, H4C14, H4C3, H4C4, H4C6, H6PD,
HADH, HAGH, HAL, HAMP, HAO1, HAP1, HAPLN1, HAPLN2, HAPLN3, HAPSTR1, HAS2, HAS3, HASPIN, HAUS3, HAUS4, HAUS7, HAUS8, HBEGF, HBP1, HBQ1, HCN1, HCN3, HCRT, HCRTR1, HDAC1,
HDAC10, HDAC3, HDDC3, HDHD2, HDIP1, HDLBP, HEATR3, HEATR5A, HEBP2, HECTD1, HECTD3, HEPACAM2, HERC4, HES1, HES2, HEXA, HEXB, HEXIM1, HGFAC, HGSNAT, HHIPL1, HIBADH, HIC1, HIF1A, HIF1AN,
HIF3A, HINT3, HIP1, HIPK2, HIPK3, HIRA, HJURP, HK1, HLA-DOA, HLA-DQA1, HLA-DQB1, HLA-E, HLCS, HM13, HMCN1, HMG20A, HMG20B, HMGA1, HMGB1, HMGCS2, HMGN2, HMGN5, HNRNPDL, HNRNPH1, HNRNPH3,
HNRNPL, HNRNPM, HNRNPUL1, HOGA1, HOMER1, HOMER3, HOOK1, HOOK2, HOOK3, HOXA10, HOXA3, HOXA5, HOXB1, HOXB5, HOXC10, HOXC5, HOXD10, HOXD12, HOXD9, HPCA, HPDL, HPN, HPS1, HRH1, HRK,
HROB, HS1BP3, HS3ST1, HS3ST2, HS3ST3B1, HSCB, HSD17B14, HSD17B6, HSD17B8, HSD3B7, HSPB6, HSPB9, HTR1A, HTR1D, HTR2B, HTR3B, HTR6, HTRA2, HTRA3, HUNK, HYCC1, HYCC2, HYI, HYOU1, IAH1,
IARS2, ICAM2, ICAM4, ICAM5, ICOSLG, IDH1, IDH3G, IDNK, IDUA, IFFO1, IFIH1, IFIT2, IFITM3, IFNB1, IFT122, IFT140, IFT25, IFT38, IFT46, IFT80, IGBP1, IGF1R, IGFBP3, IGFBP4, IGFBP7,
IGFN1, IGSF11, IGSF5, IGSF9, IKBKG, IL12B, IL18R1, IL1R2, IL20RA, IL22RA1, IL27RA, IL36G, IL3RA, IL4I1, IL6, IL6R, IL7, ILDR2, ILF2, ILF3, INAFM1, INAVA, INF2, ING2, ING5,
INHBB, INHBE, INKA1, INO80D, INPP1, INPP5B, INPP5E, INPP5K, INSC, INSR, INSRR, INSYN2B, INTS1, INTS10, INTS11, INTS14, INTS15, INTS6, INTS6L, INTS7, IPMK, IPO9, IQGAP1, IQGAP2, IQSEC1,
IQSEC3, IQUB, IRAG1, IRAK1, IRAK2, IRAK3, IRF2BP2, IRF5, IRF7, IRF8, IRF9, IRGQ, IRS1, IRS2, IRS4, IRX1, IRX2, IRX5, IRX6, ISCU, ISG20L2, ISLR2, ISOC2, IST1, ITGA1,
ITGA10, ITGA2, ITGA3, ITGA4, ITGA6, ITGA8, ITGA9, ITGAV, ITGB1, ITGB3, ITGB4, ITGB6, ITIH1, ITM2C, ITPA, ITPK1, ITPR2, ITPRID2, IVNS1ABP, JADE2, JAG1, JAG2, JAGN1, JAK2, JMJD8,
JPH4, JPT2, JRK, JSRP1, JUN, JUP, KANK1, KANSL1, KAT2A, KAT2B, KAT6B, KATNBL1, KAZALD1, KAZN, KBTBD13, KCNA7, KCNB1, KCNG1, KCNG3, KCNH1, KCNH4, KCNJ11, KCNJ2, KCNK13, KCNK4,
KCNMA1, KCNMB4, KCNN2, KCNQ1, KCNQ3, KCNQ5, KCNS3, KCTD1, KCTD11, KCTD12, KCTD18, KCTD19, KCTD6, KCTD7, KCTD8, KDELR1, KDM1A, KDM1B, KDM3A, KDM3B, KDM5A, KDM6B, KDM7A, KEAP1, KEL,
KHDC4, KHDRBS3, KHK, KIAA0040, KIAA0513, KIAA1143, KIAA1191, KIAA1328, KIAA1549, KIDINS220, KIF15, KIF17, KIF1B, KIF20B, KIF23, KIF24, KIF26A, KIF26B, KIFAP3, KIFC1, KIFC2, KIN, KIRREL1, KIT, KITLG,
KL, KLC2, KLF1, KLF13, KLF16, KLF3, KLF5, KLF6, KLF7, KLHDC10, KLHDC2, KLHDC3, KLHDC9, KLHL11, KLHL15, KLHL17, KLHL22, KLHL24, KLHL25, KLHL27, KLK10, KMT2A, KMT2B, KMT2E, KMT5A,
KMT5B, KPNA4, KPNA6, KPTN, KRABD3, KREMEN2, KRIT1, KRT18, KRT7, KRT78, KRT8, KRTAP10-7, KRTAP12-2, KRTCAP2, KXD1, KYNU, L1CAM, L1TD1, L3MBTL2, LACC1, LACTB2, LACTBL1, LAMA1, LAMA3, LAMA5,
LAMC1, LAMC3, LAMTOR2, LAMTOR4, LANCL3, LAP3, LAPTM4B, LARGE1, LARGE2, LARP1B, LATS1, LBH, LCORL, LCP1, LDAH, LDHA, LDHD, LDLRAD4, LEAP2, LETM2, LETMD1, LGALS12, LGALS3BP, LGALS8, LGI1,
LGI4, LGR5, LGR6, LHFPL6, LHFPL7, LHX1, LIAT1, LIG4, LIMD1, LIMD2, LIMK1, LIMK2, LIMS2, LIN28A, LIN54, LIN7A, LINGO2, LINGO4, LINS1, LIPG, LITAF, LIX1, LLGL1, LMBRD1, LMF1,
LMNB1, LMO1, LMOD3, LMTK2, LMTK3, LNX2, LOC100505478, LOC100505767, LONRF3, LPAR1, LPAR3, LPAR6, LPCAT3, LPCAT4, LPL, LPXN, LRATD1, LRATD2, LRCH1, LRCOL1, LRFN2, LRIG1, LRIG2, LRIT3, LRMDA,
LRP1, LRP10, LRP2, LRP2BP, LRP4, LRP5, LRRC1, LRRC14B, LRRC15, LRRC24, LRRC36, LRRC3C, LRRC41, LRRC42, LRRC45, LRRC49, LRRC4C, LRRC59, LRRC63, LRRC66, LRRC71, LRRC73, LRRC75A, LRRC8A, LRRC8C,
LRRFIP2, LRRK1, LRRK2, LRRN3, LRRN4CL, LRRTM1, LRRTM3, LRWD1, LSG1, LSM11, LSM2, LSM4, LSMEM1, LSR, LSS, LTB, LTB4R, LTB4R2, LTBP1, LTBP2, LTBP4, LTC4S, LURAP1L, LY6D, LY6G5B,
LY6G6E, LY6K, LYL1, LYRM7, LYRM9, LYZL4, LYZL6, LZIC, M1AP, M6PR, MACIR, MACROD1, MACROH2A2, MAD1L1, MAD2L2, MADCAM1, MAF, MAF1, MAFA, MAFB, MAFF, MAFK, MAGEE1, MAGEL2, MAGI1,
MAGIX, MAGT1, MALAT1, MAMDC2, MAN1A1, MAN2A1, MAN2A2, MAN2B1, MAN2B2, MAN2C1, MANEA, MAP1A, MAP1LC3B, MAP2K1, MAP2K7, MAP3K15, MAP3K20, MAP3K3, MAP3K5, MAP3K6, MAP3K8, MAP4, MAP4K2, MAP4K5, MAP7,
MAPK14, MAPK1IP1L, MAPK3, MAPK8IP3, MAPK9, MAPKAPK3, MAPKAPK5, MAPKBP1, MAPT, MARCHF5, MARCHF7, MARCHF8, MARCHF9, MARCKS, MARCKSL1, MARF1, MARS1, MARVELD1, MARVELD2, MARVELD3, MAS1, MAST1, MAT2A, MATCAP1, MATCAP2,
MATN2, MATR3, MAZ, MB21D2, MBD1, MBD4, MBNL3, MBTD1, MC1R, MC3R, MC5R, MCFD2, MCHR1, MCIDAS, MCM3AP, MCM5, MCM8, MCM9, MCPH1, MCUR1, MDC1, MDGA1, MDM2, MDP1, MEA1,
MEAF6, MEAK7, MECOM, MED11, MED12L, MED13, MED14, MED15, MED18, MED19, MED20, MED23, MED4, MEF2D, MEGF10, MEGF8, MEI4, MELTF, MEMO1, MEP1B, MEPCE, MERTK, MESP1, MET, METTL13,
METTL17, METTL21A, METTL22, METTL24, METTL25, METTL25B, METTL26, METTL27, METTL2A, METTL5, METTL8, MEX3B, MFAP3L, MFHAS1, MFSD6L, MFSD8, MGARP, MGAT4B, MGAT5, MGAT5B, MGLL, MGST3, MICAL2, MICAL3, MICOS13,
MICU2, MID1IP1, MIDN, MIEF2, MIEN1, MIF, MIF4GD, MINDY1, MINDY4, MINK1, MINPP1, MIOS, MIPEP, MIPOL1, MIR103A1, MIR1199, MIR122, MIR1247, MIR126, MIR129-1, MIR130A, MIR141, MIR143, MIR145, MIR148B,
MIR17, MIR187, MIR18A, MIR191, MIR19A, MIR200A, MIR200B, MIR200C, MIR20A, MIR23B, MIR24-2, MIR27A, MIR27B, MIR2861, MIR3065, MIR338, MIR375, MIR3960, MIR425, MIR429, MIR449A, MIR449B, MIR449C, MIR484, MIR499A
